Set: peptidoglycan metabolic process (GO:0000270)
Species: Drosophila melanogaster
Database: FlyEnrichr library GO Biological Process 2018
Set type: genes annotated to a Gene Ontology biological process

Genes (12):
- PGRP-LF (Peptidoglycan recognition protein LF)
- PGRP-SB2 (Peptidoglycan recognition protein SB2)
- PGRP-SB1 (Peptidoglycan recognition protein SB1)
- PGRP-LD (Peptidoglycan recognition protein LD)
- PGRP-SC1b (Peptidoglycan recognition protein SC1b)
- PGRP-LE (Peptidoglycan recognition protein LE)
- PGRP-SA (Peptidoglycan recognition protein SA)
- GNBP1 (Gram-negative bacteria binding protein 1)
- PGRP-LA (Peptidoglycan recognition protein LA)
- PGRP-LB (Peptidoglycan recognition protein LB)
- PGRP-SC2 (Peptidoglycan recognition protein SC2)
- PGRP-SC1a (Peptidoglycan recognition protein SC1a)
